# PMC6318069 F1

Organism: Homo sapiens
Source: Enrichr library PFOCR Pathways 2023
Set type: genes read from a pathway figure of a published paper
Resource: https://pfocr.wikipathways.org/

Genes (14):
LTBP3, TAB2, EDA, MSX1, BMP4, AXIN2, WNT10A, ANTXRL, TRAF6, EDARADD, EDAR, APC, PAX9, GREM2

Study: PMC6318069
